Organism: Homo sapiens
Source: Enrichr library Human Phenotype Ontology
Set type: genes associated with a phenotype
Resource: http://www.human-phenotype-ontology.org/

Genes (9):
- ETFA (electron transfer flavoprotein subunit alpha)
- GCK (glucokinase)
- GLUD1 (glutamate dehydrogenase 1)
- HADH (hydroxyacyl-CoA dehydrogenase)
- ETFB (electron transfer flavoprotein subunit beta)
- SLC16A1 (solute carrier family 16 member 1)
- INSR (insulin receptor)
- ABCC8 (ATP binding cassette subfamily C member 8)
- ETFDH (electron transfer flavoprotein dehydrogenase)

Gene list: Hypoglycemic coma (HP:0001325)
